Organism: Homo sapiens
Source: ChEA3, ARCHS4 co-expression library
Content: the 300 genes whose expression follows the factor's most closely across public RNA-seq samples

Co-expressed genes (300):
WIPF1, HLA-E, HLA-A, TAP1, GPSM3, HLA-B, HCK, HCLS1, RAC2, WAS, CD53, ARHGAP30, NCF2, LSP1, CORO1A, ICAM3, EVI2B, LCP1, LYN, LILRB3, S1PR4, SMAP2, ABTB1, TLR8, NFAM1,
CYTH4, ARRB2, MYO1F, SELL, AQP9, ADGRE5, FPR2, MOB3A, MNDA, NCF1C, LAPTM5, PILRA, CEACAM3, MX2, TNFRSF10C, FGR, GMIP, FMNL1, CXCR1, LITAF, CXCR2, ZDHHC18, SPI1, SECTM1, PTPN6,
NCF1, CFP, R3HDM4, CTSS, APOBEC3A, LILRB2, HLA-C, NADK, LRRC25, PPP1R18, JAML, ARHGAP25, PTAFR, P2RY13, FGD3, VNN2, ARHGAP45, ADGRE3, AKNA, TNFRSF1B, CASP1, VASP, FPR1, STAT6, NCF1B,
FFAR2, PIK3CD, SIGLEC5, GIMAP4, CD48, ADAM8, EFHD2, NCF4, LCP2, DPEP2, DOK3, GIMAP8, TRANK1, ITGB2, ARAP1, GIMAP1-GIMAP5, MXD1, LILRA6, SIRPB1, CD37, LIMD2, FCGR3B, IL6R, RASGRP4, LGALS9,
RPS6KA1, CSK, BTN3A1, SIGLEC14, STK10, GLT1D1, SHKBP1, SASH3, ALOX5, GIMAP6, IFITM2, EPSTI1, PRKCD, RHOG, ADGRG3, SIRPB2, TXNIP, OAS2, HCG27, PLEKHO2, CCR1, FCGR3A, APOL3, OAS1, TNFRSF14,
ISG20, PTPRC, CD247, TRIM22, FRAT1, PROK2, MMP25, IKZF1, OSCAR, DOCK8, IRF9, ATG16L2, LILRA2, FYB1, ARHGAP27, IFI35, THEMIS2, CLEC4E, IL16, CYBA, C5AR1, XPO6, SELPLG, B2M, TLR1,
RASSF2, FLI1, NLRC4, RGS14, NIBAN1, APBB1IP, LILRA5, MSRB1, RASSF5, RASGRP2, TMEM140, RIN3, CSF3R, PSD4, GBP2, MYD88, FAM157A, GNAI2, IL10RA, CYTH1, CCDC88B, GCA, GLIPR2, CLEC12A, RASSF3,
TLR4, TAP2, TNFSF10, IL17RA, FAM78A, GRK2, TCIRG1, LILRA1, SIGLEC9, FRAT2, ARHGEF1, YPEL3, PSMB9, SBNO2, IGSF6, PTK2B, PTPRJ, TBC1D10C, CASP4, IRF1, GRK6, ELF4, TYROBP, ADGRE1, NBEAL2,
SIPA1, HRH2, RIPOR2, CCR3, PLCB2, PARP10, LRP10, FERMT3, DOCK2, SH3BP1, PARVG, IRF7, RCSD1, CLEC7A, FCN1, SP110, RASAL3, ITGAX, RAB43, STK40, FLOT2, BTN3A3, TLR6, SQOR, STAT5B,
PSMB8, DEF6, SAMD9L, SSH2, CPPED1, RARA, RGS19, MYO1G, IL2RG, TMEM154, STXBP2, TYMP, ITM2B, DYSF, PSMB10, FCMR, STX11, SEMA4D, GIMAP5, LFNG, MEFV, TGFB1, ZBTB7B, TFEB, OAZ1,
RNF19B, HK3, PHOSPHO1, GBP5, NAMPT, SLC12A9, FGL2, OSTF1, NOD2, LILRA3, MPEG1, RNF149, MAP3K3, KLF2, LST1, ADGRE2, MVP, CYTIP, TRIM25, GIMAP1, SUN2, PSTPIP1, PADI4, KIAA0040, MSN,
KCNE3, IL4R, STAT1, PTPRCAP, ARPC1B, ARHGDIB, IFIT3, PLEK, ITGAL, UBE2L6, DENND3, ARPC4, DDX60L, ARHGAP4, INPP5D, GMFG, PBXIP1, TAGAP, ACAP1, TLR2, EHD1, TRAF3IP3, ABCA7, UBA7, UNC13D

Transcription factor: IRF2 (interferon regulatory factor 2)
